Organism: Nakaseomyces glabratus CBS 138
Source: Gene Ontology annotations
Aspect: molecular function
Evidence codes: IDA direct assay; IEA electronic annotation; IMP mutant phenotype

Genes annotated directly (5):
- AMT1: enables, IDA PMID:2068090; IDA PMID:8068632; IMP PMID:8552101; IDA PMID:15364568
- CAGL0J02420g: enables, IEA | contributes to, IEA
- CAGL0E02453g: enables, IEA | contributes to, IEA
- MSS11 (Mss11p): enables, IDA PMID:38239503
- SET4 (Set4p): enables, IDA PMID:36108742

Genes annotated directly: enables, IEA (155):
ABF1, CAGL0A00583g, CAGL0A00803g, CAGL0A02695g, CAGL0A03256g, CAGL0B03553g, CAGL0B03707g, CAGL0B04125g, CAGL0B04895g, CAGL0C00341g, CAGL0C01551g, CAGL0C01903g, CAGL0C02783g, CAGL0C04389g, CAGL0C04411g, CAGL0D01012g, CAGL0D01716g, CAGL0D01738g, CAGL0D02904g, CAGL0D03080g, CAGL0D05478g, CAGL0E00517g, CAGL0E02431g, CAGL0E05324g, CAGL0E05500g,
CAGL0F00451g, CAGL0F02519g, CAGL0F04323g, CAGL0F04939g, CAGL0F06039g, CAGL0F06237g, CAGL0F06259g, CAGL0F06743g, CAGL0F08327g, CAGL0G02739g, CAGL0G05588g, CAGL0G05874g, CAGL0G06666g, CAGL0G07249g, CAGL0G08470g, CAGL0G08844g, CAGL0G09757g, CAGL0G09801g, CAGL0G10021g, CAGL0G10043g, CAGL0G10109g, CAGL0H02805g, CAGL0H03751g, CAGL0H04213g, CAGL0H05379g,
CAGL0H07293g, CAGL0H08085g, CAGL0I03410g, CAGL0I03630g, CAGL0I06688g, CAGL0I07623g, CAGL0I07645g, CAGL0I07799g, CAGL0I08371g, CAGL0J00869g, CAGL0J01507g, CAGL0J01848g, CAGL0J01980g, CAGL0J03586g, CAGL0J04356g, CAGL0J04444g, CAGL0J06424g, CAGL0J07766g, CAGL0J08030g, CAGL0J08250g, CAGL0J09526g, CAGL0J09548g, CAGL0J11660g, CAGL0K02343g, CAGL0K02431g,
CAGL0K03091g, CAGL0K04983g, CAGL0K11440g, CAGL0K11506g, CAGL0K11528g, CAGL0K12122g, CAGL0K12628g, CAGL0L01397g, CAGL0L02673g, CAGL0L02799g, CAGL0L02849g, CAGL0L03454g, CAGL0L03872g, CAGL0L04774g, CAGL0L07348g, CAGL0L07700g, CAGL0L08250g, CAGL0L08844g, CAGL0L09691g, CAGL0L09735g, CAGL0L11264g, CAGL0L11352g, CAGL0L11660g, CAGL0L11726g, CAGL0L11924g,
CAGL0L12958g, CAGL0M00594g, CAGL0M01276g, CAGL0M02035g, CAGL0M02783g, CAGL0M03025g, CAGL0M03575g, CAGL0M03993g, CAGL0M04983g, CAGL0M05423g, CAGL0M06325g, CAGL0M07590g, CAGL0M11440g, CSE4, DMC1, EFG1, EFG2, EST2, HAA1, HAL9, HAP1A, HAP1B, HAP2, HAP5, HHF1,
HHF2, HHF3, HHT1, HHT2, HHT3, HO, HTZ1, INO80, ISW2, LIG4, MATalpha2, MCM1, MTL1a, MTLalpha2, NDT80, PHO2, RAP1, RFA1, RLM1, RTF1, SEF1, STB5, SUM1, SWI4, TOG1,
TOP2, TOS8, VMA1, YKU70, ZCF15

Further genes annotated to more specific terms (61):
- AP1
- CAGL0A03498g
- CAGL0A03630g
- CAGL0B00242g
- CAGL0C03135g
- CAGL0D00462g
- CAGL0D03608g
- CAGL0D05258g
- CAGL0E05588g
- CAGL0F02079g
- CAGL0F02167g
- CAGL0F02959g
- CAGL0F05797g
- CAGL0F07733g
- CAGL0F08151g
- CAGL0F08195g
- CAGL0G01782g
- CAGL0G06292g
- CAGL0G08129g
- CAGL0H01243g
- CAGL0H03443g
- CAGL0H05071g
- CAGL0I00902g
- CAGL0I03586g
- CAGL0J03608g
- CAGL0J04400g
- CAGL0J05500g
- CAGL0J07216g
- CAGL0J09878g
- CAGL0J11792g
- CAGL0K00913g
- CAGL0K03575g
- CAGL0K06325g
- CAGL0K08932g
- CAGL0L00363g
- CAGL0L06776g
- CAGL0L11176g
- CAGL0L11198g
- CAGL0L12188g
- CAGL0L13002g
- CAGL0M01408g
- CAGL0M01980g
- CAGL0M05159g
- CAGL0M09559g
- CBF1 (Cbf1p)
- CBF3D
- CEP3 (Cep3p)
- CTF13 (Ctf13p)
- GLN3 (nitrogen-responsive transcriptional regulator GLN3)
- MSH2 (mismatch repair ATPase MSH2)
- NDC10
- PDC2 (Pdc2p)
- PDR1 (drug-responsive transcription factor PDR1)
- RTT106 (Rtt106p)
- SKN7 (kinase-regulated stress-responsive transcription factor SKN7)
- SNF2 (SWI/SNF catalytic subunit SNF2)
- STE12
- SWI6 (transcriptional regulator SWI6)
- TBF1 (Tbf1p)
- THI3 (branched-chain-2-oxoacid decarboxylase THI3)
- YKU80 (ATP-dependent DNA helicase YKU80)

GO term: DNA binding
Any molecular function by which a gene product interacts selectively and non-covalently with DNA (deoxyribonucleic acid).
Identifier: GO:0003677
Parent terms: is a nucleic acid binding
Child terms with annotated genes: DNA secondary structure binding (4); damaged DNA binding (9); double-stranded DNA binding (47); single-stranded DNA binding (16); DNA binding, bending (2); chromatin DNA binding (4); sequence-specific DNA binding (40); flap-structured DNA binding (2)
